107 min post first-cleavage Ce
Caenorhabditis elegans, WormBase development annotations

The time period encompassing the 107th minute post first cleavage at 20 Centigrade with respect to Sulston's lineage tree.

Identifier: WBls:0000218
Parent terms: is a occurrent; is a C. elegans life stage occurring during gastrulation; part of gastrulating embryo Ce

Genes expressed at this stage: WBPaper00040986 (16):
- B0310.2 (C2H2-type domain-containing protein;Putative zinc finger protein B0310.2)
- end-3 (GATA-type domain-containing protein)
- end-1 (GATA-type domain-containing protein)
- tbx-38 (T-box protein 38)
- tbx-8 (T-box transcription factor tbx-8)
- hmg-11 (HMG)
- sdz-28 (BTB domain-containing protein)
- hnd-1 (Hand transcription factor 1)
- ref-1 (Regulator of fusion ref-1)
- pal-1 (Homeobox protein pal-1)
- med-2 (GATA-type domain-containing protein)
- sdz-38 (C2H2-type domain-containing protein)
- nhr-2 (Nuclear hormone receptor family member nhr-2)
- egl-27 (Egg-laying defective protein 27;GATA-type domain-containing protein)
- F38C2.7 (C3H1-type domain-containing protein)
- lsy-27 (Zinc finger protein lsy-27)
